Set: NCI-H187
Species: Homo sapiens
Database: Harmonizome dataset Klijn et al., Nat. Biotechnol., 2015 Cell Line Gene Expression Profiles
Set type: cell line
Association: gene-cell line associations by differential expression of gene across cell lines
Measurement: gene expression by RNA-seq

High expression (1642):
HAGH, PPP1R12B, MED25, SLX4, PDPK1, KMT5C, PTOV1-AS1, TSC2, CYTH2, MADD, YWHAQ, ABLIM2, WDR90, CRY1, HNRNPUL2, E4F1, FAM20B, PCGF3, NUCKS1, SLC9A3, GNRHR2, CKAP5, ARID1A, ING1, MNT,
BICDL1, ZFHX2, ZNF205, LRRC37A4P, ATP6V0C, TBCD, ZNF213, TRIM46, PLEKHJ1, ENOX2, SPPL2B, HNRNPUL2-BSCL2, ZNF611, KCNH3, FZR1, CACNB3, ZNF8, TUBA1A, PAFAH1B3, TUBB2B, TUBA1B, SMG7, WNK2, PRPH, BICRA,
GNRH1, TBC1D24, MIR4749, TEDC2, MEX3A, PIDD1, RHOT2, DUSP8, KMT2C, UBE2T, GIGYF1, TMCC2, SVIP, PRR12, TNFRSF25, PACS2, CCNF, SPTB, RAB11FIP3, BRICD5, PTOV1, CHTF18, ARHGAP33, LUC7L, HNRNPUL1,
FBRSL1, SEMA6C, DCAF5, PLEKHG5, DOT1L, KLHDC9, NNT, SIX1, CIC, KIF5A, LIG1, ZDHHC11B, LINC02210, AP3M2, GPRASP3, MEIOB, PRR19, KCNH4, KLF11, KMT2D, DNASE1L2, ESYT2, SMARCC2, CEMP1, TAF6L,
HECTD4, SRRM2, TROAP, HCFC1, LIG4, PDZD4, IRF2BPL, PGP, NUF2, NNT-AS1, APLP1, MAPK8IP3, KDM5B, MCF2L, SLC9A3-OT1, CRAMP1, TMPO-AS1, MAPK8IP1, CASKIN1, ZNF664, DPF1, MPHOSPH9, GDI1, ZNF704, CDH4,
VANGL2, TMEM81, SLC35E2B, RBM8A, DNAL1, MVB12B, SMG7-AS1, MPND, LMNB2, KIDINS220, TTC3, SS18L1, SLC35E2A, MLXIP, PPFIA3, TOP2A, TIMELESS, LIN52, DCAF11, CELSR3, ZNF324, TIGD3, MSH2, MIR3917, TMPO,
TULP4, STRN4, FBXL16, TECTA, PITPNM2, DIP2C, UNC79, KAT6A, LOC100507520, C20orf96, RGS12, FAM120A2P, NTHL1, MECP2, CELF1, FAM171A2, ARHGAP39, ADAM1A, GPR137C, TNRC6C, HCN3, GPC2, CAMTA1, SV2A, KIAA1549,
ILF2, PIAS4, RAB40C, MUM1, SAXO6, SYNE2, RNFT2, ACAP3, UBE2S, CDKN2C, ZNF446, LOC100506596, GFER, CEP131, DHX9, DYNC2I1, EP400, WDR19, PTTG1, UBE2I, RPS6KL1, GMCL1, RTN2, ULK1, HNRNPA0,
GNB1, NDRG4, SPSB3, RUNDC3B, IRGQ, CEP85L, CD160, CCDC39, LIN7B, ZNF205-AS1, SPRING1, HOXB3, PRDM12, CBX5, NEB, TUBB3, AMDHD2, ASH1L, PHIP, OSBPL2, APAF1, TXNDC16, ZDHHC1, LOC100506504, REV3L,
SLC25A29, LINC01128, TLE5, PFKFB2, HIP1R, BAHCC1, RRM1, ADAM22, LMBR1L, PKD1, ZC3H10, POGZ, USP49, CDS2, CEP41, CACTIN, UBN2, C1orf159, DOCK3, NRL, LINC01089, STMN1, PUM2, WDR62, SLC12A5,
MTCL3, HAUS3, LHX4-AS1, DLL3, POU2F1, GNG13, WSB2, LINC00294, GSE1, PKMYT1, LMNB1, PEX5, ZFAT, RBBP5, EVL, RAB3IP, FAM193A, TMEM151B, HP11026, RCBTB1, NEURL1, POGK, DNMT3A, TP73, YLPM1,
CKAP2, UBE3B, DDX23, APBB1, CCNI, CACTIN-AS1, HDGF, KIAA0232, GSK3A, RALGAPA1, NSD2, TAF4, FAM50A, CROCCP3, LOC153684, DTX3, BRSK1, BSN, PLEKHO1, TEPSIN, WDTC1, CALM1, AKAP1, IQGAP3, LOC100134368,
ARHGEF7, SCRIB, MAP3K10, SNRNP200, APBA1, ATG2B, H1-10, ZNF620, ZACN, FAM161A, DCUN1D2, CCDC40, CBX2, CELF3, E2F1, TBCA, KDM4B, LOC100288152, CABLES2, ZNF324B, LSM14B, CLASRP, BLOC1S1-RDH5, MICAL1, FBXO21,
ARMH4, SOS2, CDH24, SLC4A8, WDFY3, ANXA2R, ZNF77, RAB3B, BLOC1S1, MBIP, LOC100288123, LOC100506538, E2F2, PBRM1, FLJ22184, MSI1, PELI2, SBK1, GNA11, GALR2, CKB, CTBP1, KMT2B, ASH1L-AS1, MIAT,
CYB5R1, ZBED5, COMMD9, CIT, CALM3, SLC26A5, ZFP14, RNPS1, CIART, H1-10-AS1, GNG3, BAZ2A, PDE6B, LOC100129917, POMK, NEURL1B, KIFC1, LINC00630, CSRNP2, SAP30L, MBD3, WDR24, HDGFL2, NBPF3, KALRN,
BMF, GON4L, VBP1, HMGB3, MTURN, C21orf58, LOC100129931, CIAO3, DDX51, MIR555, SMPD3, PTMS, PCSK4, LOC100506235, FAM13A-AS1, ZNF555, KLHL24, CPLX1, MIR4793, C19orf25, RIMKLA, LOC283588, CASTOR3P, ZNF808, PAQR4,
MTMR1, PCNT, KIF3C, ZMIZ2, TBC1D14, SEPTIN11, MED13L, MEX3D, MSH6, FMR1, HEATR5B, ATAD2B, ZNF417, MAD2L2, USP30, DLG2, MYO15A, SF3A2, CHFR, ZSWIM5, SUDS3, YPEL2, EME2, GPRIN1, BRSK2,
SFT2D2, TRRAP, CCDC30, WDR35, ABAT, LOC171391, CIRBP-AS1, CEP162, IKZF4, LOC729603, MDGA1, PRRC2C, SATB2, ASRGL1, KLHL25, NFATC4, RUNDC3A, EFR3B, ATRN, GDF11, MASP2, ZNF250, SCN8A, PODXL2, MIDN,
LOC143666, NBEA, ESPL1, USP21, FAM13A, VPS45, CHD4, GRK4, KLF12, HTT, ZBTB39, SYBU, TARS3, ZNF543, RASL11B, ZNF263, TACC3, ACYP1, SNX27, PNKP, MARCKSL1, HMGN2, UCKL1-AS1, PHRF1, IFT122,
TMEM183A, DAAM1, H2AZ2, POLE, MIR1227, YY1AP1, NCAPG2, PSD, DCHS1, MACO1, DNAJC18, CEP350, MARCHF9, LSM7, MCF2L2, SPAST, KDM2B, UQCR11, LZTS3, WFIKKN1, ATL1, WASHC1, NCOA6, IQCC, FUNDC2,
TUBB2A, PROSER3, EML5, TIA1, ZNF821, NATD1, SCAMP1, CENPO, SFPQ, CCNE2, CTBP1-AS, CEP97, SETD1B, ATXN7L3B, TPPP, PHF2, PEX16, PBX1, MDM4, VEZF1, STRN, DLGAP3, MARCHF6, FNDC5, TSSK4,
IFT140, TOGARAM1, MYO1H, PXMP2, FAM222A, SIX4, SEPTIN3, RUFY3, ARHGAP35, TRIM3, DENND4B, SPPL3, PLXNA3, NRF1, RFX3, BCL7A, ANK2, CHD8, C2CD2L, GNRH2, CDK11B, ALG1L1P, BCKDHA, CDK19, GAK,
CEP68, CENPL, REC8, GOLGA2P5, PPP1R13B, HDAC5, PRUNE1, ZC3H4, DIP2A, UBE2Q1, CFAP410, NUBP2, COX6A1, INCENP, FRYL, XPR1, ADPRHL1, UNG, SOX4, MAP3K9, ZNF286B, SMARCAD1, LRRC14, ABCA3, ZBTB49,
AUTS2, RAB4B, GOLGA7, FREY1, MCRS1, PIP4P1, DYRK1A, CAMK2N2, TRIM36, RNF157, NDUFA3, NBPF11, DMWD, ZNF34, SRRT, PRC1, NOS1AP, H2BC20P, ZNF517, ANO8, NPHP4, MZT1, MAGI2, NUMA1, LOC284837,
KCNH2, CSNK1G2, TSR3, AFDN, GATAD2B, ATP1A3, TPR, THAP9, ZNF784, ANKRD23, ELOB, ZBTB46, TMOD2, MSTO2P, TSNARE1, PYGO2, PDIK1L, PPP5C, LRRC49, PIP5K1C, SRGAP2, LINC02878, CENPBD2P, MIR4800, BAZ1B,
DYDC2, UNKL, GPR162, CELF5, KIF3A, AK9, SPINDOC, NAP1L4, PIK3C2B, NEMP1, RIC8B, PDE4DIP, KDM6B, ZDHHC14, SOX12, KIF2A, PRPF40B, SPAG5, SMAD9, DYRK1B, FBXO25, ZNF836, SON, CXADR, ADGRA3,
ATP6V0E2, ATAT1, SNRNP25, FARP1, CPLANE2, LPIN1, MYPOP, IGSF9, MTCL2, GAB2, NBPF1, MAGI3, LOC100128416, RPRD2, PASK, TRAF3IP2-AS1, PPM1L, DACT3, USF2, CSTPP1, IVNS1ABP, SEPT5-GP1BB, RUSC1, KLC1, BSDC1,
TDG, LOC732360, FAHD1, SOCS7, ADCY10, TMEM94, TDRKH, SLC30A9, ALMS1, LINC00641, CEP72, TELO2, SSBP2, MXD4, EOLA2, UBE2K, FMR1-AS1, TFCP2L1, PTBP2, SCAF4, GNAZ, ZNF766, REXO1, KIFC2, MIR4292,
RNF157-AS1, FBXO11, CHD6, SYNJ2BP, THOC6, EZH2, CLK2, MEGF8, RERE, GNPTG, ZNF138, ERCC8, CDK11A, ADD1, RAB28, CCDC88C, STXBP5L, BTBD9, HMGA1P8, CAMSAP1, SYNJ1, PRCC, MPP1, APC, POLR3K,
THAP8, UPF3B, C11orf16, ACVR2B, TRIM33, RABIF, LRRC75A, SYT7, KLC2, ZIC2, AKAP5, GOLGA3, KCNIP4, RALGPS1, RUNX1, RFC5, ATP5ME, TCP11L1, TSC22D1-AS1, KCNIP2, ATP6V0A1, SYTL3, NUP160, ANKRD36BP1, UCKL1,
PIK3R3, LCORL, SEPTIN5, RAB3A, RC3H1, ACBD6, CACNA1G, CNIH2, LOC644961, TMEM132A, UBOX5-AS1, ZSWIM9, ZNF527, USF1, MLLT11, NTAQ1, DCAF7, PGAP1, CAPN10, RBBP4, FAM193B, CPT1C, MCOLN1, CCNG2, TADA1,
ZNF473, SYTL1, NARF-IT1, TAFAZZIN, ONECUT2, NBPF12, STK11, HNRNPDL, ZNF687, SRCIN1, LOC100294145, CDKAL1, CFAP184, CHRNB2, MAP1B, ZNF137P, HMGN3, MACROH2A1, TMEM145, PPM1D, B4GALNT4, KBTBD4, MIR1178, TLE3, MPC2,
AFTPH, SF1, C19orf73, LMTK2, ATP2A2, LOC100287944, RECQL4, HMGN3-AS1, PPM1E, TCHP, FBXO3, PAXBP1, MATCAP1, MIR3176, HRAS, ARL6IP4, ZDHHC13, LOC284009, POLB, RNF144A, SNORD32A, CRY2, MED16, AP3D1, SENP1,
ZNF304, POLD1, ANK1, ZBTB22, ZBTB37, LOC439994, OBI1, SLC36A4, B9D2, C2CD3, ACP1, MDC1, ZNF616, NYAP1, ZFP30, VWA5B2, CEP112, ARF2P, NCOA1, LINC00910, MBD6, KLHL41, EHMT2, OTUD3, MIR937,
PVRIG, TMEM175, LIN54, ZNF554, MIR3934, CBFA2T2, ADCY5, PKLR, ZNF680, VRK3, PLXNB1, NDUFS7, TMPRSS6, PIGQ, LOC100132356, SMG5, NAA40, HOOK3, TRIM24, LOC148709, CIRBP, TRAF7, COLQ, HIPK1, ZNF3,
CPSF6, CARMIL3, LOC100507217, SLC25A14, CLCN7, LOC100130027, PPM1B, LOC339666, NRCAM, SUCO, ZNF749, ANKRD10, TENT4A, PACRGL, KIF18B, TRAPPC13, FOXO6, ZNF223, UHRF1, VPS72, ZBTB3, LHX4, CALM2, APPL2, REV1,
FANCF, SRRM3, ZNF513, MOSPD3, PLEKHM1, MTMR9LP, ZNF132, CDC25B, CBX1, LDB3, PARP6, SLIT1, LOC344967, HES6, NAPA, NT5DC3, SANBR, KMT2A, SSR4P1, SPEN, LRRC24, RNASEH1, ZNF219, LAGE3, CEND1,
RBM12B-AS1, FAM168A, ZNF428, NAA60, ZNF713, BCL9, SYT2, RAB2B, CALCOCO1, CDKN2D, GPBP1, ZNF195, ZNF696, DERL3, CYP2D6, SIVA1, HINFP, ZNF92, ZNF765, ADAR, YPEL1, TMED10P1, PLXNA2, DBN1, COX8A,
NELFA, NOP9, MAST1, PLEKHH3, MRPS34, ID2, TRAPPC10, ZKSCAN1, LOC100128361, PCBP2, PPOX, FLYWCH1, EFHC1, BTBD3, NOL4L, BOD1L1, MIER3, BCLAF3, INSRR, C9orf72, ZFYVE26, ENO2, LOC652276, CPSF4, SART3,
CDC42BPB, RRM2, ISOC2, RTL6, RTN3, HERC2P10, ADGRV1, ATP6V0A2, ZFYVE1, RSPH4A, SRRM2-AS1, POLRMT, ENSA, MAPKAPK2, PCLO, TUBGCP3, MIR573, PPIEL, TBX19, CRACD, BLM, GUSBP15, SOX13, HCN2, HNRNPR,
CHAF1A, LRCH4, SLC25A44, TET1, ZBTB12, ZSWIM6, RASL10B, RBMX, USP42, ZNF273, PPM1A, RASAL1, SCAMP5, LCA5, GEN1, ERVK13-1, ZNF778, DOP1A, ZNF320, ZSCAN9, NASP, EML6, MRPS26, CCDC28B, TSSK2,
CAMK1D, SPATA25, FLYWCH2, BRD10, POLR2I, ENOPH1, MSTO1, RASAL2, ZNF212, KIF1B, DGKZ, ZNF497, SNRNP27, MIR1914, AACS, SCYL2, TFCP2, TBCB, BRWD1, LEMD3, ZSCAN22, ACIN1, DYNLT1, VASH1, FRAS1,
EOLA2-DT, ANO9, CNTROB, USP34, C12orf75, PAPOLG, ZNF507, ARGLU1, SCARNA13, DPY19L2P2, PRPF3, UVSSA, PTBP1, PNMA1, MTCH1, SOS1-IT1, ATP6V0E2-AS1, PCNA-AS1, STX2, NLN, GPD1, MTRFR, FLAD1, KMT2E, CNOT3,
CEP126, EFCAB5, SRRM5, MAP1A, JMJD8, LPCAT1, RND2, PTPRA, AGO4, AP4M1, HNRNPD, RCAN1, TAPT1, CCDC149, PARP8, SLC27A3, NSUN5P1, ZNF141, VDAC3, LMTK3, PPP2R5B, ARL6, GINS2, RSBN1, LOC100506730,
MYCBP2, ZSCAN32, HTATSF1, LOC283788, ANKRD10-IT1, MAP3K12, BTG3, ASXL2, RBM12B, CIPC, ELAPOR2, DEDD2, NCAPD3, KCNIP2-AS1, MIB2, TRAPPC9, DNAJC22, LOC401127, MESP1, TTBK2, JPT2, WEE1, LYSMD4, DNAJC6, GPATCH3,
STMN3, CHD7, PPP1R16A, FANCM, EXOC5, NUAK1, UBAP2L, CASP8AP2, SOCS4, UPF3A, MYCL, DDX5, KMT5A, NDUFB10, ARHGEF11, ZNF615, NREP, NKPD1, MIS18A, ZCCHC14, ZNF775, CAVIN4, TMEM201, WASF1, LOC100506276,
NPRL3, PDXP, TMEM169, ZNF420, SLC2A4, PABIR3, SOS1, ADARB1, POMT2, UBR7, HNRNPH1, VPS16, PAQR3, RAB40B, PCNA, PSIP1, PGAP6, DMPK, GNB3, RBPJ, PDE2A, TTC21B, TMEM121B, ETNK2, NBPF15,
STX1A, YTHDC1, STARD9, HNRNPL, PGS1, SCAPER, ZNF461, ZC2HC1A, MGST3, KLHL11, DHPS, METTL26, YBX2, ANAPC11, CACNA2D2, ZXDC, PRKDC, ATP13A2, DYNC1H1, ZNF721, ZNF565, ZNF234, RDH5, GTF2I, E2F6,
PPP2R5E, RIMS3, CDKN1B, CAPRIN1, LOC100130548, SKI, ANKS1B, ANTKMT, CTDSP2, SMC1A, PABIR2, SAMD4B, ANKRD6, PRDM15, ACER2, LOC100510710, FHIP1B, HERC3, ATP6AP1, MEX3B, SNHG28, HCFC2, MAZ, SCAF1, TRAPPC12,
ACAD8, MAPT, SGTA, PLEKHG4B, SSH2, STK35, CAND2, PAXBP1-AS1, HP1BP3, C17orf75, PBX3, SMPDL3A, AP2A2, SWT1, BTBD7, CASC3, PTP4A3, NSUN5P2, SPTBN4, ARL15, MAPRE3, DHX57, SNX32, ARL8A, RABGAP1L,
EIF4G2, RAPGEF4, ARVCF, POPDC2, RBFOX3, CEP85, PIPOX, SYNRG, AMH, ERO1B, BMP8A, SNAI3, HSF2, KIAA0319, MRFAP1L1, MAST2, TMEM86A, DEDD, UCP3, NAIP, ZNF275, LINC00235, SPTBN2, MIR943, ITPR3,
EMSY, EPOR, MTMR7, C2CD5, C2orf81, PIGM, ALMS1P1, RPS6KA5, RAB15, EFCAB7, LOC100507670, STON2, KLHL17, HMGN1, ARL3, FAM167A, IFT38, PDE7A, TMTC4, PRKAB2, SMARCE1, DLL4, THAP10, GET1, FBXW4P1,
UBE2M, TLCD3B, C21orf91, GBA1LP, SETDB1, ZNF512B, PCDHB10, VEGFB, ITGA9, BAIAP3, MIR600HG, ILF3, RUBCN, GGN, SBNO1, ZDHHC11, ABCA17P, KHDC4, P4HTM, LRRC45, CATSPERG, EPB41, INKA2, C20orf204, NUP62,
PHF6, RNF115, IDH2, TRMT44, CENPC, OCIAD2, CDCA8, KIRREL3, KHDRBS1, HACE1, MT-TC, EOLA1, NFYA, PCDHB9, PHACTR1, FOXJ3, GRIN3A, KCTD7, LUC7L2, LIPE, PKD1P1, MZF1, COLEC11, POLR2B, TMEM259,
LIG3, BACH2, SSBP3, ZNF17, EFNB3, MIR4321, LRTM3, POM121, PAXIP1, LOC100128908, SP2, NCAPG, ZSCAN16, NODAL, LINC00674, UBAC1, ZNF610, LOC100508329, CHD5, RSKR, INTS11, STUB1, CEP104, DNASE1, NDUFAF4,
TEAD1, DDX6, STX6, MT-TY, SMARCA4, CPSF7, GLUL, FTH1P3, LFNG, TPP2, VPS26B, ZNF445, ZNF10, GPR19, COX17, TRIB2, TIMM13, RPL23AP53, EMC9, IQUB, PLXNA1, REPS2, ZNF585B, FLJ38717, WDR6,
TSTD1, MIR4750, LAG3, RAB4B-EGLN2, ZNF767P, DDHD1, CLIP3, IMMP1L, SLC22A23, TRAFD1, ZNF706, FANCI, FOXH1, GKAP1, UBE2J2, SYN1, MTCL1, RNF34, ANKRD36C, CNNM2, TCF3, NCR3LG1, ZNF107, TTC39C, PRR4,
KIF7, TMEM25, EPHA10, PHF21A, LRRC37B, STPG3-AS1, TMEM80, PKNOX1, RANBP10, HPX, MICAL2, USP30-AS1, LOC100133315, RBM14, ZNF865, KLHDC3, SLC36A1, RFX2, SP4, MTA1, LIMCH1, SPDYE1, LOC202181, NHS, KNTC1,
CSDE1, RBM33, DUSP12, CADM4, MARK4, FAAP20, RTEL1, TSPYL4, BIRC6, FAM186B, KDM1A, UBOX5, FAM3A, JAM3, AXIN1, PDS5A, TMC3, COPA, CCDC154, ANKRD36, UNC13A, FNBP1L, ZNF397, ZC3H11A, ZNF550,
ZNF571, TMEM198, ZNF260, ABCB9, RAP2A, AHDC1, ID2-AS1, WDPCP, PPP1R37, NCOR2, ZNF547, MUC4, MCM7, ZNF28, SIRT6, OAZ1, MIR641, NNAT, CPSF1, TMEM39B, USP13, ZBTB21, IFT81, CTXN1, C2orf15,
UBTF, PRKAR2B, NPIPA2, ERI3, PAIP1, FIG4, PSMA3-AS1, ZNF776, TARDBP, PLXNC1, KCNN3, PPP1R3E, APBB3, XPO1, VPS37D, ARMC2, HDAC2, DDX11, AREL1, FZD3, COPG2, RNF10, LDAH, LRRC73, EFNA3,
CACNA1H, SERGEF, LRRC74BNL, ZC2HC1C, DHX15, GTF2A1, ZSCAN2, AFF1, RBM23, CDHR2, MIR4743, ANKH, FAAP100, NEK10, ANKRD34A, PREPL, ZNF512, RABL2A, SEC11C, GPHN, APEX1, RHPN1, SSX2IP, DNALI1, TP53INP2,
ZNF585A, PCGF2, HMGB2, ZNF607, SMAD5-AS1, C11orf58, ZDHHC23, TNK2-AS1, CUX1, ZNF579, METTL25B, MRPS14, ALKBH4, SETD4, ADGRL1, TSGA10, MYADML2, ANP32E, SRSF4, GNAO1, SDAD1, ZNF573, ZBTB10, AKT2, PELI1,
SENP7, BCORL1, PRPF8, KLC4, TTLL7, TSEN54, KRABD2, DKC1, AMBRA1, SUZ12P1, RHEBL1, SLC29A4, MIR3610, NARF, NACAD, TIPRL, ZSCAN21, LETM1, ASB7, ENTREP3, PARP2, R3HDM2, MSI2, GMEB2, DPYSL3,
VPS54, ZFTA, MIR1909, FAM117B, SKP1P2, ACLY, YPEL5, ARID4A, FLRT1, MAPK15, TRIM28, CCP110, STAG3, GPAT4, ATP8A1, TPSG1, PHC2, ZNF460, CROCCP2, CRYBG3, ITGB1BP1, PDCD6, LENG1, COX7A2, FAM234B,
NXN, GDAP1, INE1, OSGEP, BLTP3B, MANEAL, MSL1, DEPDC1B, MIS18BP1, ATXN7L1, NAPB, LOC100128288, A1BG-AS1, GLRX5, FUT1, DPY30, CASZ1
